Gene set: BARICITINIB
Species: Homo sapiens
Database: Harmonizome dataset DGIdb Drug Targets 2026
Link: https://dgidb.org/results?searchType=drug&searchTerms=BARICITINIB
Set type: drug
Association: protein-drug associations by data aggregation and curation
Measurement: association by data aggregation

Genes (8):
GAK, BMP2K, AAK1, PTK2B, JAK1, JAK3, JAK2, TYK2
